# Maturity-onset diabetes of the young

Organism: Homo sapiens
Source: Human Phenotype Ontology gene annotations

The term Maturity-onset diabetes of the young (MODY) was initially used for patients diagnosed with fasting hyperglycemia that could be treated without insulin for more than two years, where the initial diagnosis was made at a young age (under 25 years). Thus, MODY combines characteristics of type 1 diabetes (young age at diagnosis) and type 2 diabetes (less insulin dependence than type 1 diabetes). The term MODY is now most often used to refer to a group of monogenic diseases with these characteristics. Here, the term is used to describe hyperglycemia diagnosed at a young age with no or minor insulin dependency, no evidence of insulin resistance, and lack of evidence of autoimmune destruction of the beta cells.

Genes with this phenotype in their diseases (21):
- CEL (carboxyl ester lipase): maturity-onset diabetes of the young type 8 (OMIM:609812)
- PCBD1 (pterin-4 alpha-carbinolamine dehydratase 1): Pterin-4 alpha-carbinolamine dehydratase deficiency (ORPHA:1578, very rare)
- INS (insulin): maturity-onset diabetes of the young type 10 (OMIM:613370)
- KCNJ11 (potassium inwardly rectifying channel subfamily J member 11): maturity-onset diabetes of the young type 13 (OMIM:616329, 4/4); Transient neonatal diabetes mellitus (ORPHA:99886, frequent)
- PAX4 (paired box 4): maturity-onset diabetes of the young type 9 (OMIM:612225, 11/11)
- PDX1 (pancreatic and duodenal homeobox 1): maturity-onset diabetes of the young type 4 (OMIM:606392)
- KLF11 (KLF transcription factor 11): maturity-onset diabetes of the young type 7 (OMIM:610508)
- RTL1 (retrotransposon Gag like 1): Temple syndrome due to maternal uniparental disomy of chromosome 14 (ORPHA:96184, occasional); Temple syndrome due to paternal 14q32.2 hypomethylation (ORPHA:254531, occasional)
- ZFP57 (ZFP57 zinc finger protein): Transient neonatal diabetes mellitus (ORPHA:99886, frequent)
- DLK1 (delta like non-canonical Notch ligand 1): Temple syndrome due to maternal uniparental disomy of chromosome 14 (ORPHA:96184, occasional); Temple syndrome due to paternal 14q32.2 hypomethylation (ORPHA:254531, occasional)
- GCK (glucokinase): maturity-onset diabetes of the young type 2 (OMIM:125851, 16/16)
- PLAGL1 (PLAG1 like zinc finger 1): Transient neonatal diabetes mellitus (ORPHA:99886, frequent)
- BLK (BLK proto-oncogene, Src family tyrosine kinase): maturity-onset diabetes of the young type 11 (OMIM:613375)
- MEG3 (maternally expressed 3): Temple syndrome due to maternal uniparental disomy of chromosome 14 (ORPHA:96184, occasional); Temple syndrome due to paternal 14q32.2 hypomethylation (ORPHA:254531, occasional)
- HNF4A (hepatocyte nuclear factor 4 alpha): Fanconi renotubular syndrome 4 with maturity-onset diabetes of the young (OMIM:616026); maturity-onset diabetes of the young type 1 (OMIM:125850)
- NEUROD1 (neuronal differentiation 1): maturity-onset diabetes of the young type 6 (OMIM:606394)
- APPL1 (adaptor protein, phosphotyrosine interacting with PH domain and leucine zipper 1): maturity-onset diabetes of the young type 14 (OMIM:616511, 13/13)
- HNF1A (HNF1 homeobox A): maturity-onset diabetes of the young type 3 (OMIM:600496); Hyperinsulinism due to HNF1A deficiency (ORPHA:324575, frequent); familial hepatic adenoma (OMIM:142330)
- HYMAI (hydatidiform mole associated and imprinted): Transient neonatal diabetes mellitus (ORPHA:99886, frequent)
- ABCC8 (ATP binding cassette subfamily C member 8): Transient neonatal diabetes mellitus (ORPHA:99886, frequent); maturity-onset diabetes of the young type 12 (OMIM:621196, 3/3)
- HNF1B (HNF1 homeobox B): renal cysts and diabetes syndrome (OMIM:137920, 10/13)

Identifier: HP:0004904
Synonyms: Maturity onset diabetes of the young
Parent terms: is a Diabetes mellitus
